Set: TG(14:1(9Z)/20:2n6/20:1(11Z))
Species: Homo sapiens
Database: Harmonizome dataset HMDB Metabolites of Enzymes
Link: http://www.hmdb.ca/metabolites/HMDB48119
Set type: metabolite
Association: protein-metabolite associations by manual literature curation
Measurement: association by literature curation

Genes (34):
APOC3 APOE APOB LIPE PNPLA3 CPT1B CPT2 SLC27A1 MOGAT3 APOA4 MOGAT2 CES1 PLB1 PNLIPRP2 DGAT1 MGLL PNLIPRP1 CD36 PNPLA4 LPL CEL LIPF P4HB CPT1A LIPC
LIPG DGAT2 APOA5 MTTP CETP APOA1 PNLIP MOGAT1 LIPA
